Organism: Saccharomyces cerevisiae S288C
Source: Alliance of Genome Resources disease annotations
Evidence codes: IEA electronic annotation

Associated genes (2):
- GAT1 (Gat1p): implicated via orthology, IEA based on GATA4 (Hsa), GATA5 (Hsa), GATA6 (Hsa)
- GZF3 (Gzf3p): implicated via orthology, IEA based on GATA4 (Hsa), GATA5 (Hsa), GATA6 (Hsa)

Further genes annotated to more specific terms (8):
ADE3, DCK1, HIR1, HIR2, MET12, MET13, MIS1, SWR1

Disease: ventricular septal defect
A heart septal defect characterized by an opening in the interventricular septum, causing a shunt between ventricles.
Identifier: DOID:1657
Synonyms: congenital ventricular septal defect; interventricular septal defect; intraventricular septal defect; intraventricular septal defects; ventricular heart septal defects; ventricular septal abnormality
Parent terms: is a heart septal defect
Child terms with annotated genes: atrioventricular septal defect (2); Floating-Harbor syndrome (1); tetralogy of Fallot (9)
